Disease: focal or diffuse nonepidermolytic palmoplantar keratoderma
Species: Homo sapiens
Database: Rat Genome Database disease ontology annotations
Description: A nonepidermolytic palmoplantar keratoderma characterized by focal or diffuse palmoplantar keratodermas with minor or absent nail changes that has material basis in heterozygous mutation in the KRT6C gene on chromosome 12q13.13.
Identifier: DOID:0111710
Synonyms: autosomal dominant focal non-epidermolytic palmoplantar keratoderma with plantar blistering; PPKNEFD
Parent terms: is a nonepidermolytic palmoplantar keratoderma; is a autosomal dominant disease
Evidence codes: IAGP association of genotype and phenotype

Genes annotated directly (1):
- KRT6C (keratin 6C): IAGP from OMIM; IAGP from ClinVar PMID:21801157; IAGP from ClinVar PMID:25741868; 1 more
